Gene set: phagosome maturation defective WBPhenotype:0001846
Species: Caenorhabditis elegans
Database: WormEnrichr library RNAi Phenotypes WormBase 2018
Set type: genes associated with a phenotype

Genes (19):
- apb-1 (AP complex subunit beta)
- atg-18 (Autophagy-related protein 18)
- atg-7 (Ubiquitin-like modifier-activating enzyme ATG7)
- ccz-1 (Vacuolar fusion protein CCZ1 homolog)
- ced-1 (Cell death abnormality protein 1)
- chc-1 (putative clathrin heavy chain 1)
- dyn-1 (Dynamin)
- epn-1 (ENTH domain-containing protein)
- mtm-1 (Phosphatidylinositol-3,5-bisphosphate 3-phosphatase mtm-1)
- ocrl-1 (Rho-GAP domain-containing protein)
- rab-5 (small monomeric GTPase)
- rab-7 (Ras-related protein Rab-7a)
- sand-1 (Vacuolar fusion protein MON1 homolog)
- vps-11 (Vacuolar protein sorting-associated protein 11 homolog)
- vps-16 (Vacuolar protein sorting-associated protein 16 homolog)
- vps-18 (Vacuolar protein sorting-associated protein 18 homolog)
- vps-34 (Phosphatidylinositol 3-kinase catalytic subunit type 3)
- vps-39 (CNH domain-containing protein;Vacuolar protein sorting-associated protein 39 homolog)
- W03C9.5 (PTK2)
